abnormal Hensen cell morphology
Mus musculus, Mouse Genome Informatics, Mammalian Phenotype annotations of single-gene genotypes

any structural anomaly in the supporting cells that form the lateral border of the organ of Corti, immediately to the outer side of Deiters' cells

Identifier: MP:0004303
Parent terms: is a abnormal organ of Corti supporting cell morphology

Genes whose perturbation gives this phenotype (1):
- Pcdh15 (protocadherin 15): Pcdh15<av-J>/Pcdh15<av-J> PMID:11124469; Pcdh15<av-2J>/Pcdh15<av-2J> PMID:11124469
